Organism: Mus musculus
Source: Enrichr library Allen Brain Atlas
Set type: genes expressed above or below the brain average in a brain structure
Resource: http://www.brain-map.org/

Up-regulated or higher (301):
Phka1, Col2a1, Mesd, Mtif2, Tmbim6, Rxfp3, Ncam1, Otp, Pcsk1n, Slc1a4, Esr2, Zscan20, Nenf, Gad2, Adcy7, Ly6g6c, Ache, Itgb6, Il2rg, Trh, Pafah1b2, Cd200, Ssbp4, Ccnd3, Calcr,
Dock6, Zbtb33, Grin3a, Gpr22, Adamts18, Hmgxb3, Fbxo10, Topors, Wfdc5, Nsfl1c, Hoxa10, Fezf1, Lilrb4a, Pus3, Rps15, ZNF483, Cdx1, Mapt, Dbr1, Fstl5, Pramel13, Zbtb7b, Tyw1, Baiap3, Cmas,
Kazn, Arhgap27, Pex3, Gabrg1, Hip1r, Marchf3, Spint2, Mttp, Syt6, Kcnk16, Cadm1, Ugt2a2, Isl1, Rgs2, Hdac11, Snx31, Agxt2, Tigd2, Rbm27, Syce3, Magel2, Tlr9, Pcsk1, Rnf180, Rps26,
Il27ra, Usp11, Ece2, Prmt2, Cacna1g, Itih3, Txndc5, Tmem179b, Tmx4, ZNF726, Oxt, Dlk1, Cdk18, Or4k5, Xpc, Tac2, Paf1, Gdpd2, KIAA1024L, Gpr101, Ddx39b, C1d, LOC728392, Trim66, Adgrg1,
Uqcrc2, Zdbf2, C4ORF33, Cd99l2, Rab24, Kmt5c, Limk1, Bex4, Hap1, Nrsn2, Cldnd2, Grik1, Ascl1, Timp2, Cd1d1, Cdkn2c, C22ORF23, Magohb, Ndufa12, Brd1, Sycp3, Arvcf, Arl10, Fubp1, Lrrtm2,
Hcrt, Eef1g, Angel2, Col22a1, Glp1r, Pdgfra, Rab27b, Il18rap, Trim55, Pgrmc1, Iffo2, Msx2, Tpo, Ldoc1, Or4m1, Wdr6, Nnat, Rpf2, Ddx55, Bicdl2, Zfp711, Rps21, Fign, Selp, Cdc27,
Arhgap36, Ap4m1, Scarb2, Tmem183a, Pcdh17, Spef2, Daam1, Pspn, Zbtb5, Pnoc, SERPINA1, Gal, Cnot10, Cep295nl, Pmch, Rcn1, Th, Epo, Galr1, Serinc4, Sh3kbp1, Vps11, Gnai2, Pcdh18, N4bp2l1,
Mier2, Armc2, Cryzl1, Adam21, Arl6, Exosc5, Gabrq, Vat1, Ring1, Tnfrsf13c, Colec11, Pcdh8, Gramd1a, Syt4, Hmgcll1, Oit3, Nkain2, Arx, Clec4g, Col25a1, Col15a1, Galnt5, Igfbpl1, Sla2, Ecel1,
Glra2, Pik3ip1, Pnma8b, Avp, Cct5, Trex1, Ripk3, Tro, Pudp, SLC22A24, Dpysl2, Tmem86a, Ralb, Lhfpl4, Hspe1, Eef2kmt, Xpo1, Tmeff2, Tfap2e, Calb2, Grb10, Bcap29, Sema4g, Trp73, Erp29,
Gtf3c6, Oprm1, Gpm6a, Resp18, Slc24a3, Nectin2, Esr1, Tex22, Nags, Fam53a, Exoc7, Ndn, Fah, Ap2m1, Rhbdd2, Snrnp70, Gpx3, Xirp2, Wsb1, Zmym5, Tox4, Tnfsf14, Shc1, Klhl25, Pcca,
Rgs10, Fhl1, Reg4, Tbc1d16, Tubg2, Tnrc6a, Ucn3, Ebf2, Cdh23, Faim2, Sgsm1, Gnb3, Gpr17, Gps1, Epm2aip1, Col16a1, Esyt3, Slc6a11, Gprasp1, Atp13a4, Vangl1, Cartpt, Atxn1, Podxl2, Trpm5,
KIAA0930, Mcm4, Gpc3, Tacr3, Ssh3, Hnrnpd, Ptges3l, Ankrd2, Fxyd6, Zcchc12, Aamp, Eef1b2, Cbx5, Ngb, C12ORF10, Peg10, Map3k15, Gpx1, Guca1a, Peg3, Vat1l, Eif3m, C14ORF39, Adra2b, Ddah1,
Fbln1

Down-regulated or lower (300):
Abcd2, Ccr9, Acox3, Acyp1, Adam11, Adat2, Adgra2, Adgrf2, Aff1, Ak8, Alg1, Anapc13, Antxr1, Aoc2, Aoc3, Arrdc2, Ascc1, Asgr1, Atp6v0d2, B3galt4, Barx1, Bdkrb1, Bdkrb2, Birc7, Bmpr1b,
Bzw2, C11ORF97, C12ORF42, C16ORF59, C3, C3ORF30, C8b, C8ORF59, C9ORF3, Ca5a, Ca5b, Casq1, Ccdc121, Ccdc126, Ccdc13, Ccl19, Ccno, Cd109, Cdc42bpg, Cfap57, Cfl2, Cfp, Cimap1a, Cldn14, Clec5a,
Coil, Cops9, Coq6, Coq9, Cox11, Cpxcr1, Crybg3, Cstf1, Ctsk, Cxcr5, Cybrd1, Ddx19a, Dhps, Dhx16, Dna2, Dock3, Dolk, Dpp3, Dppa5a, Dscam, Dusp12, Eaf1, Edem3, Egr2, Eif3k,
Ephx4, Etfb, Fam149b, Fbxl15, Fbxo16, Fhit, Gab2, Gab3, Gbp6, Gcat, Gdf9, Gfral, Gins4, Glrx2, Glt1d1, Glt8d2, Glyctk, Gml, Gnal, Gpam, Gpr174, Gpr18, Gpx7, Gpx6, Gtf2h5, Gtpbp3,
Gzma, Hes2, Hmgcl, Hoxc4, Hspbap1, Ift46, Ikzf5, Ints5, Itgb1bp1, Kcnn1, Kcnu1, KIAA0196, KIAA0825, KIAA1522, KIAA1614, KIAA2018, Krt82, KRTAP13-2, Kyat3, Lamtor3, Lim2, Lin28a, LOC100652824, LOC101928761, Lrguk,
Lrrc34, Lrrtm3, Mageb18, Mak16, Man1c1, Man2a1, Map3k13, Mapk13, Marchf1, Mccc1, Med22, Meltf, Mepe, Mfrp, Mix23, Mllt10, Mlxip, Mocos, Mpped2, Mrpl53, Mrps2, Mthfd1l, Mtpap, Myog, Myom3,
Napg, Napsa, Ncf4, Nfatc4, Nkpd1, Nlrp2, Nol10, Nox1, Nr1d1, Nrn1l, Nudt17, Nudt5, Nup133, Oas3, Or2v2, Or4e2, Or9a2, Orc1, Orc6, Osm, Osr1, Otc, Otop1, Oxa1l, Oxgr1,
Pacsin3, Parp10, Pate2, Pcdha7, Pcdhb16, Pcdhgb1, Pcgf3, Pcgf5, Pcyt1a, Pfkfb2, Phpt1, Pibf1, Pigo, Pih1d1, Pipox, Piwil4, Plek, Plekho2, Plin5, Pno1, Pnpla5, Podn, Pofut4, Polh, Rpa2,
Ppargc1b, Ppfibp2, Ppp1r14d, Ppp4r3b, Pram1, Prcp, Prdm15, Prrg4, Prss38, Psd4, Psenen, Psmg2, Ptcd3, Pus10, Rab33b, Rab3ip, Rab4b, Rabgap1, Ramac, Rbpj, Rhbdf2, Rhpn1, Rigi, Rnf20, Ropn1l,
Rpa1, Rtp2, Sack1h, Satl1, Sclt1, Scnn1b, Scrn3, Scyl3, Selenoi, Septin5, Sgsh, Shisal2b, Skic2, Slc10a6, Slc22a16, Slc25a37, Slc25a46, SLC35E2B, Slc37a4, Slc38a9, Slc6a8, Slc7a6os, Snx5, Socs4, Sstr3,
Suclg2, Sucnr1, Supt7l, Taf1b, Tas1r2, Tiprl, Tktl2, Tle6, Tmed6, Tmem170, Tmem45a, Tnfsf13b, Tnmd, Tpcn1, Tpx2, Treml1, Trim28, Trim6, Tsen54, Tstd1, Tubd1, Ube3b, Ubqln3, Ufm1, Usp44,
Utp14a, Utp25, Vwde, Yeats4, Yes1, Zbbx, Zc3hav1l, Zcwpw1, Zfand2b, Zfand5, Zfp128, Zfp326, Zfp354a, Zfp354b, Zfp367, Zfp382, Zfp608, Zfp770, Zkscan3, Zmym1, ZNF175, ZNF438, ZNF585A, Zscan30

Gene set: upper dorsal perifornical nucleus
